eukaryotic translation elongation factor 1 complex
Caenorhabditis elegans, Gene Ontology annotations

A multisubunit nucleotide exchange complex that binds GTP and aminoacyl-tRNAs, and catalyzes their codon-dependent placement at the A-site of the ribosome. In humans, the complex is composed of four subunits, alpha, beta, delta and gamma.

Identifier: GO:0005853
Parent terms: is a protein-containing complex; part of cytoplasm
Aspect: cellular component
Evidence codes: IEA electronic annotation

Genes annotated directly (2):
- eef-1B.2 (putative elongation factor 1-beta/1-delta 2): part of, IEA
- eef-1B.1 (putative elongation factor 1-beta/1-delta 1): part of, IEA
